Fatty Liver
Homo sapiens, Harmonizome dataset CTD Gene-Disease Associations

The presence of steatosis in the liver. (Human Phenotype Ontology, HP_0001397)

Link: http://ctdbase.org/detail.go?type=disease&acc=MESH:D005234
Set type: disease
Association: gene-disease associations by manual literature curation
Measurement: association by literature curation

Genes (1644):
STS, ATP7B, MIR219A1, TF, MAT1A, NEIL1, XBP1, MIR154, MIR150, MIR139, SOD2, SCD, MIR183, TNF, MIR34A, CEBPB, MIR10B, APOB, CYP19A1, F2R, MIR503, MIR17, MIR134, MIR410, CYP7B1,
MIR449C, GPT, LEP, F2, SREBF1, INS, MIR197, CXCL8, BIRC3, CAT, SIRT1, SIRT7, MTTP, HADHB, SERPINE1, FOXA1, CYP2E1, PLIN2, PPARD, PPARA, FGF21, NR1H3, PTMA, IFNA2, MIR384,
UCP2, HHEX, POMC, NR1I2, TLR4, MIR148B, MIR542, CYCS, GPX1, MYC, COL3A1, SLC2A2, IL6, FASN, CASP3, PTGS2, PPARG, CCL2, IL1B, CPT1A, RELA, BCL2, BAX, IGF1, CD36,
ALB, NOS2, MAPK3, VCAM1, HMOX1, MAPK1, ACACA, TGFB1, FAS, ICAM1, DDIT3, IFNG, AKT1, NFKB1, NR3C1, CDKN1A, PCK1, FOS, VEGFA, SOD1, FN1, CYP3A4, HMGCR, NQO1, JUN,
CASP9, CCND1, ACOX1, ABCB1, NOS3, TP53, NFKBIA, ACADM, ADIPOQ, HSPA5, CYP1A2, EGR1, CYP1A1, GADD45A, NFE2L2, IGFBP1, LPL, ABCC3, FABP4, ABCC2, GPAM, GSTP1, GSTA2, MMP2, EDN1,
APOE, ATF3, GSR, FADS1, TRIB3, CYP7A1, NR1I3, AHR, CASP8, PCNA, BCL2L1, MDM2, TIMP1, EGFR, IL10, FADS2, CYP1B1, GSTM3, COL1A1, GSK3B, ACSL1, GSTA4, PDK4, SLC3A2, UGT1A1,
CCN2, ASS1, GCLC, ME1, MPO, PPARGC1A, MAPK8, ALDH1A1, SPP1, FABP1, ABCB11, IL1A, CEBPA, AGT, S100A8, HSPB1, RXRA, HIF1A, MMP9, LDLR, ACACB, APP, CCNB1, TFRC, POR,
ABCA1, G6PC1, HMGCS1, IL4, ID2, DUSP1, CASP7, SCARB1, VIM, CALR, CFLAR, TTR, KRT8, CDKN1B, STAT3, PARP1, MSMO1, CXCL2, CCL5, IL2, ABCG2, HNF4A, CLU, NCF1, G0S2,
ANGPTL4, NR1H4, XIAP, APOA1, CYP3A5, INSIG1, CCNA2, BDNF, DDIT4, CXCL1, MT1A, HMGB2, TXNRD1, SNCA, HSPA8, HMGCS2, SQSTM1, ABCC1, GSTM1, SLC27A2, GAPDH, AR, CITED2, G6PD, STAR,
SMAD3, ATF4, SLC2A4, GPX3, CAV1, RB1, ACLY, CTNNB1, TNFSF10, ADIPOR2, DGAT1, CRP, TSC22D1, EHHADH, TAGLN, ECH1, IGFBP3, CDK1, ELOVL6, HSPD1, APOA4, E2F1, ALAD, ODC1, LCN2,
CCL3, CYP4A11, ANXA2, THBS1, ACAA2, UGT2B17, CYBA, ABCC4, S100A9, HSPA1A, FASLG, CD14, THRSP, MCL1, CDKN1C, CDK2, IDI1, NUPR1, ASNS, KDR, PKLR, BIRC5, ALAS1, ENO1, IRS1,
LIPC, BAD, CTSB, JAK1, SP1, GJA1, STAT1, GPX2, GSTT1, PRDX2, UGT1A6, GCLM, CREB1, HRAS, VLDLR, CHUK, LHB, ANXA3, GOT1, TIMP2, MMP3, ACTA2, CYP17A1, CEBPD, COL1A2,
HSP90AA1, PON1, CCND2, MAPK9, CXCL12, KLF4, ECI1, LDHA, HGF, CDH1, EPHX2, UBE2C, NR0B2, APEX1, MKI67, C1S, CYP2B6, HSP90B1, ABCG5, LCAT, MAPK14, ABCG1, HSF1, FMO1, BNIP3,
TXNIP, PRKCA, CCNB2, CTSL, DGAT2, CPT2, SRC, GLUL, NCF2, FOXO1, PSAT1, ACTB, EPHX1, PLTP, APAF1, HSD17B4, HSPA1B, SLC2A1, ACADVL, LOX, EIF4EBP1, CYBB, RORA, NDRG1, FDPS,
ANXA5, CD9, CREBBP, CYP8B1, SLC22A7, PLSCR1, FOSL1, CYP26A1, EGF, KEAP1, CXCR4, GCK, IGFBP2, HSD11B1, TGFBR2, IRS2, SOCS2, ACSL5, CDK4, GPD2, COL6A3, LIFR, TH, ESR1, ANXA1,
SESN2, PDIA3, GFAP, ABCB4, FDFT1, DECR1, IFRD1, NOX4, IGF1R, GADD45G, ACHE, RAF1, ALPL, PRDX6, MT2A, FABP5, UCP1, H2AX, TOP2A, GDF15, SLC40A1, MTOR, HSD17B2, ACSL3, HBEGF,
LBP, GPNMB, KLF9, GHR, XDH, LY6D, PRLR, ENC1, TGFBI, GSTA1, ATP2A2, SLC16A1, S100A6, BTG2, MAPT, MGMT, LDHB, IL1R2, ACAT2, RGS2, PGD, CASP6, AFP, TIMP3, PRKCB,
BHLHE40, IDH1, AGTR1, SELENOP, SULT2A1, TGFB2, SDC4, ALDOA, BAK1, JUNB, GPAT3, DNAJB9, SPARC, VNN1, ETS2, ACAT1, CCNG1, JUND, RXRG, MGLL, MAP2K2, ACADL, ZFP36, GPX4, ID1,
TAT, GSTM2, PEX11A, SLC27A1, CP, UNG, SCD5, CPT1B, ABCC5, HSPA9, DNMT1, CCN1, CYP27A1, CDC25B, KRAS, SLC20A1, SLC25A20, CXCL10, CHEK1, ARG1, MAFF, HSPH1, BHMT, MAP2K1, AQP3,
CASP12, FKBP5, ACO1, CCNE1, CKB, FKBP4, STMN1, PNPLA2, TNFRSF11B, TPM1, CD74, SLC30A1, DNMT3A, CD44, CDC20, BBC3, SQLE, CYP11A1, IRF1, PLAT, MAP2K6, IGFBP5, DCN, CRYAB, ANPEP,
FABP3, MMP13, IKBKB, GADD45B, TNFRSF10B, FABP2, F3, PRDX1, SDC2, HADHA, GSS, TXN, NFKBIB, MMP7, IER3, PDGFRB, IL12B, INSR, GEM, SLC39A8, INSIG2, CDKN3, FSHB, LEPR, IGFBP4,
HAL, APOC3, MGST3, SLC2A3, PNRC1, SDS, CASP4, PPP1R15A, MMP1, NR4A1, DHRS3, HDAC1, BRCA1, CALM1, HSD11B2, ALDH3A2, CRAT, IL18, GSTO1, HADH, KRT18, USP2, CTSD, S100A11, CENPE,
ACOT2, CAMK2A, CTSS, UBC, TKT, OTC, AREG, KLF6, CDKN2C, EFNA1, SGK1, DUSP6, SLC7A5, HIGD1A, NPPB, LGALS1, MCM2, SRM, PLD1, ATP5F1B, CES2, ELOVL3, ACO2, LGALS3, HSPE1,
MAP1LC3B, ITGAV, CDO1, PTPRF, RAMP2, ADAMTS1, SRXN1, RHOB, PDIA6, PSMB4, BID, SLCO2A1, CYP4B1, TNFSF11, RUNX2, AQP1, CDC25C, PRKCE, MCM7, PDLIM7, HSPA2, IL1RN, PKM, CYP2C9, CTH,
OAT, ACOX2, CROT, CSRP3, IL5, SMAD2, NAP1L1, GATA3, PCTP, PIR, MAOA, RARA, FOXO3, SOCS3, NFIL3, COL18A1, SERPINE2, ID3, ORM1, PHGDH, RBP1, GDE1, JAK2, BUB1, MARCKS,
VDAC1, TJP1, MGP, OCLN, TNFRSF1A, CMBL, APOC1, ALDH2, PTP4A1, ITPR1, TGM2, TFF1, NRP1, FGA, DHCR7, SLC10A1, ANXA4, ABCC6, AURKA, EIF2S1, EIF2AK3, GGT1, BCL6, PFKFB3, RRM2,
SUCLG1, CDH2, PPP1R3C, PYGL, IDH2, TPI1, PHLDA1, RBPMS, KIF20A, BLVRB, ACSL4, PLA2G2A, STC2, AURKB, PTTG1, FOXA2, PLK1, CXCL5, TNC, DNAJC3, PMAIP1, RETSAT, TGFB3, TK1, FLT1,
PNPLA3, CHEK2, CIDEA, FMO5, POU5F1, SULT1A1, PTEN, RAD51, FOSB, LOXL1, TALDO1, MTHFD2, CLDN4, PROM1, NFE2L1, VDR, ALOX5AP, BMAL1, NR1D1, GSTT2, NCOA1, CREM, ADM, KLF2, ACOT1,
RAC1, TXNL1, AIFM1, IVNS1ABP, CLDN1, FGF2, MAD2L1, SFN, GATA4, TNFRSF1B, HSPA4, EEF1A1, P4HB, SLC10A2, GSTA3, FTH1, MCM4, PRNP, PDGFA, AK4, LSS, BCL2L11, PDK1, NFKB2, AQP9,
LITAF, CHAC1, ST3GAL1, PLAU, CYP51A1, HSPB8, CDK6, RAB30, ENO3, ABCG8, ATF5, RELB, DIO2, TYMS, ESR2, PIM1, A2M, S100A10, FABP7, NFKBIE, ATM, MRAP, C3, HERPUD1, TMEM97,
PCK2, MBP, INHBA, CYB5A, SLC11A2, XRCC1, HK2, SPHK1, SOX9, GCH1, HSD3B1, SLC22A5, SDF2L1, KYNU, MYH10, LPIN1, TIMM10B, CAPN2, CA2, GRB14, NEK2, SLC1A5, ITGB1, ATF6, GSTM5,
DNMT3B, CBS, ETFDH, CYP24A1, ASPA, PLPP3, PPARGC1B, FOSL2, GAS6, NPPA, BMP4, CSF2, NES, EZR, HACL1, MAPKAPK2, BDH1, WSB1, FOXQ1, PTPRD, HES1, COL4A1, TGFA, ERCC1, EGR2,
DUSP10, SLC6A6, PRKCD, AGER, ALDH6A1, ZFP36L1, UCP3, SERPINH1, KLF10, CFD, DBI, EIF5, MVD, PDGFRA, ERBB2, PTGS1, BIRC2, SLC7A11, SLC25A25, RAB31, KLF1, FBP2, CCPG1, CDC42, ERN1,
ARG2, MAP2K3, S1PR1, CCNF, BAG3, PRKAA1, CX3CL1, NAMPT, YWHAB, ASPH, IFITM1, VWF, NEDD9, RPS6, TXN2, SFXN1, PSMC6, FDX1, MCM6, DPP4, ITGAM, CCL20, EPCAM, AK2, LRP1,
ECHS1, SREBF2, RNASE4, CCND3, COL6A2, NOTCH1, FBP1, KRT23, TM4SF4, GRB10, KLHL24, P4HA1, DIO1, PCSK6, GPT2, NDUFS1, PLA2G4A, TNFAIP3, TNFRSF12A, NR1D2, CYB5R3, NPY, PSMC4, SERPINB2, DHCR24,
SULT1E1, BNIP3L, CENPF, FHL2, PLA1A, QSOX1, CHPT1, PSMC3, IFITM3, KLF5, EEF1G, PRKAA2, TFF3, CPS1, ATP1A1, WNT5A, RPS6KB1, UGDH, IGF2R, CLK1, NUF2, ACTG2, ELOVL5, NR1H2, TIMM23,
PTK2, TPM3, C1QB, GSTM4, NDRG2, ARNT, PC, NUCB2, HNF1A, SERPING1, SGK2, CDC25A, PLG, NT5DC2, SLC13A3, CS, CKM, TGIF1, ENPP2, DHFR, SERPINA3, ABCD3, ANGPT1, CHCHD10, GSN,
SLC1A2, CD86, PPP3CA, ZWINT, ACTA1, RPSA, SHMT1, PDLIM1, NGF, TSC22D3, CKS1B, TMSB10, PER1, PSMC5, E2F8, TUBB2A, GATA6, ADD3, ATF2, INHBE, SAT1, ISYNA1, TRAF6, TP53INP1, SLCO1B3,
FAH, ARHGAP5, CDKN2A, FOXM1, RBP4, UGP2, HTATIP2, ADH1A, HPRT1, SLC25A4, NUSAP1, B2M, SNAI1, RXRB, ACP5, PHYH, HDAC2, NOCT, RAMP1, ENPP1, NOL3, LIPE, CREB3L3, TRIP13, LRRFIP1,
STX3, PDCD4, UCHL1, CASP2, CDCA5, AS3MT, MXD1, HPGD, NUCLEOLIN, SLC1A4, DNAJB4, MAP3K5, CFL1, IFIT1, SLC1A3, MGST1, CDC34, CCS, HSDL2, NR5A2, ERP29, MUC1, LYZ, PPIF, ATP1B1,
NSDHL, PXMP2, CYP3A7, FGF1, KRT19, DNAJA1, PGK1, SCP2, COMT, UNC5B, GSDME, GNE, RHOU, GDF10, DDX17, FBXO32, WEE1, CTSH, GLO1, RPS19, TUBA4A, DNAJB1, NDUFA5, PHLDA2, LIG1,
MAP3K8, CFB, MAP2, SMAD7, OPLAH, MAOB, TNFRSF21, ELF3, DSC2, EMP1, UHRF1, SLCO2B1, TSPO, MET, PSMA1, ASF1B, FYN, SELE, AQP7, ACAA1, ACADS, UQCRC1, SLC25A5, MASP1, LEF1,
AKT2, PLK2, TMEM33, DCLK1, PAICS, BMP2, HSPA4L, ALCAM, LAMC2, COX6C, COX6A1, KITLG, RBMS1, IFI30, TIMELESS, ERBB3, CASP1, ITGB5, TFDP1, TSHB, NTRK2, IL1R1, CAPZB, TENM3, LZTFL1,
FOXA3, IL13, GPC1, HNMT, CXADR, AGR2, FLNB, PRL, AKR7A3, N4BP2L1, RRBP1, THRB, RGS16, AKAP12, SLC2A5, PSMB1, PAM, DHRS4, PSRC1, IL33R, PGR, IL2RA, ETS1, FSTL1, KCNJ8,
RARB, MIF, PTCH1, EFNB2, UBE2T, SAA1, CDC6, SYNPO, RETREG1, EIF2B4, SLC4A2, ACADSB, NRIP1, ALDH1B1, NBN, OGDH, ENDOG, BSG, HP, GJB1, MPC2, KIF23, IGF2, CD52, PPM1B,
PIK3R1, ETHE1, SDHC, MMP12, PAPSS2, TFPI2, INHBB, PMP22, CSF1, NFIX, COX5A, ADA, GBP2, MSH2, MFGE8, NHERF1, TACC3, ID4, NID2, GLS2, PTPN1, FCGR2B, ERRFI1, THRA, EPOR,
SPON2, GFRA1, LY6E, PDGFB, NDUFS3, RRM1, EEF2, CST3, BCL3, ACTC1, NEDD4L, NR2F2, SERPINA7, EDNRB, FST, MCM5, PTGES, PPAT, MMD, ALDH9A1, SLC4A4, SULT1B1, CBR1, TUBB, MYL9,
ARRDC3, TPM4, GLUD1, MYBL2, SLPI, PAQR9, ZFAND5, TMT1B, TSPAN3, CTSC, UGCG, PDIA4, DYNLL1, CHKA, CDH11, JUP, CALD1, SLC37A4, PSMC2, PRMT1, ZBTB16, AGPAT4, PLIN4, PPP1R15B, PI4K2B,
HFE, ITGB2, CAVIN3, ATP5PO, PLAAT3, BGLAP, TRAP1, XRCC5, PLOD2, RTN4, RBL1, FGG, DDC, NME1, XRCC3, IGFALS, IGFBP7, ANKRD1, PDE4DIP, H1-0, EPO, PF4, POLE2, PGAM1, ALDOB,
SLC25A33, ARL4C, OSBPL1A, KLF13, ACOT4, SELENOM, GYS2, SP3, FIGNL1, UQCRC2, SYK, RAN, USPL1, DBP, MDH1, BIK, CAPG, TOP1, SOD3, ACSS2, ABHD4, FADS3, STEAP4, LRG1, CLDN7,
HSPB6, TNNC1, SLC25A30, FAM107A, PCP4L1, IFIT3, TUBA1A, TBXAS1, TOB1, RBBP4, AKR1D1, GSTA5, S100A4, EPAS1, CIRBP, CD68, VCAN, PRKAR2B, GCNT2, NAT8, TPP1, PTMS, SPSB1, FGB, HSD3B2,
PSMB3, PCSK9, CKAP2, ST6GAL1, AHCY, FBLN1, IRAK1, GALM, GNL3, AACS, CRYM, MYOF, DECR2, CFTR, ABL1, DUSP5, ARHGAP45, GCG, NOS1, SFRP2, PRIM1, SMAD1, COL5A2, CLCN3, CD63,
POLA1, ACSL6, NEDD4, HAO2, PTK2B, ZEB1, TBX3, PPAN, MLXIPL, CUX1, CLTC, NGEF, THBD, SMPD3, PEBP1, KRT5, APCS, MAL, MTR, TAP1, PLA2G7, OPTN, SLC31A1, SGMS1, CDYL,
LYPLAL1, RSAD2, ADH4, UGT1A8, NFKBIZ, PROS1, STAT5A, APOC2, RAD51AP1, ATP5F1A, REEP6, MBD1, RNPEP, PROX1, PER2, ANKRD12, PEMT, COX7A2, AOX1, AVPR1A, RASL11B, SSR3, ARRDC2, ACOT7, FAM107B,
HYOU1, SPON1, CHORDC1, SLC25A10, STAT2, SLC38A2, FGF7, MT3, SLC22A1, GAMT, SLC39A14, TEK, HTRA1, NFIA, DENND2B, MXRA7, MAPK4, BRCA2, CCL11, PBK, SESN1, HSP90AB1, ENTPD5, GBE1, PAK1,
BGN, APOM, CAVIN2, GGH, C1R, FGL1, PPP2CA, NEFM, TCF4, NCOR1, SOX4, LPCAT3, PDK2, NPC2, SERPINB5, PSMD1, BAMBI, ATP6V1A, RNF13, IRF9, GAS1, BUB1B, NCAM1, TFPI, IFNGR1,
PTGDS, EIF2A, RNASEH2A, C8B, MAP4, SIAH2, PRKD3, TSKU, KCNK1, ATP5F1D, EI24, DAXX, KLKB1, BLNK, SEPHS2, RCAN2, LYSMD2, C3AR1, HMGB1, OSGIN1, GSTK1, LTB, USP18, TMSB4X, PTPN6,
SMC4, TDO2, MX2, STIP1, CCNE2, PHB1, TUBA8, LTBP4, MRPS6, FANCA, BBOX1, SLC6A13, SLC13A2, ATP5IF1, ABHD2, SULT1C2, SVIL, KLF15, MEOX2, PSMB5, CDCA8, SLC19A1, SORD, SOCS1, RASD1,
CCNG2, OLFML3, CSRP2, B4GALNT1, KIFC2, ISLR, KNG1, CSF1R, MCM10, HDAC4, RIOK3, APOA5, CTTN, ITIH4, FBLN2, TFR2, DPP3, FKBP11, CYP2D6, SLC7A2, PPL, BACH1, TNFAIP2, PA2G4, PLAUR,
SELENBP1, CYP2C8, MAT2A, GPD1, TRIB1, SPC25, CEACAM1, EIF4E, LAMB3, SERPINA6, PINK1, LGALS3BP, FSCN1, TMT1A, PON3, FCGR2A, GZMA, SOAT1, HNRNPDL, PXMP4, CDCA3, EGLN3, ECT2, PDE4B, CTBP2,
ARHGEF2, CDC14B, HEXA, TOR3A, COX8A, TMPO, PLCG1, GH1, CCL7, PRSS8, MT1G, NR2F1, SHCBP1, DLD, GRB2, BECN1, GAD1, CCR2, CISH, MYH6, GPRC5A, RPS3A, ST3GAL5, ITPR3, CADM1,
EP300, WNT4, NUCKS1, FEN1, AQP4, VCL, PMVK, IFI6, CAPNS1, FAT1, PROCR, FABP6, NDUFS2, DEPTOR, DKK1, AKR1A1, GLIPR1, CRIP1, SOX18, SDC1, CKS2, XPC, CLIC4, WIPI1, CSRP1,
UGT1A9, S100A13, TRIM24, GPLD1, MACF1, COX7B, S1PR3, CDCA7, HSD17B6, GRK5, ETFB, CDA, APLP2, GM2A, NT5E, RACGAP1, IRF7, ADIPOR1, CHTF18, ECI2, SULF2, MX1, GRN, SLC29A1, SPTBN1,
GLS, AGXT, SERINC3, DDB2, PIK3R3, KIF22, IVD, DLAT, MBL2, CCNL1, UBQLN1, SDHB, CENPU, GCKR, COX6B1, MAG, ACP3, NDUFAB1, CYP39A1, PSMB9, SMOX, ITGA6, ZFAND2A, KPNA2, PRC1,
SFPQ, GAS2L1, SMURF1, OSBPL8, SCNN1A, LTF, NDUFV1, MT-CO1, TSPAN4, OGG1, CD40, EBP, LAMB1, C4B, GLDC, H19, RRAS2, CSNK2A1, ATR, LSP1, CTSK, MYCN, PON2, LTA, SLC51B,
SARDH, UBE2H, NDUFA7, PSMA6, SLC12A3, PHIP, HSD17B7, CA3, SLC6A8, MVP, GLRX, PSMA5, ESD, LXN, ATP1B3, NME2, GDA, PALLD, TMTC2
